# Chagas disease

Organism: Xenopus tropicalis
Source: Alliance of Genome Resources disease annotations
Evidence codes: IEA electronic annotation

A trypanosomiasis that is a tropical parasitic disease caused by the flagellate protozoan Trypanosoma cruzi, which is transmitted to humans and other mammals by an insect vector, the blood-sucking assassin bugs of the subfamily Triatominae (family Reduviidae), most commonly species belonging to the Triatoma, Rhodnius, and Panstrongylus genera. The symptoms include fever, fatigue, body aches, headache, rash, loss of appetite, diarrhea, vomiting, swelling of the eyelids and myocarditis.

Associated genes (10):
- ccl4 (C-C motif chemokine ligand 4): marker via orthology, IEA based on Ccl3 (Rno)
- ccl5 (chemokine (C-C motif) ligand 5): implicated via orthology, IEA based on Ccl5 (Rno)
- chrm2 (cholinergic receptor, muscarinic 2): implicated via orthology, IEA based on CHRM2 (Hsa)
- f2 (coagulation factor II, thrombin): marker via orthology, IEA based on F2 (Hsa)
- hspa4 (heat shock protein family A (Hsp70) member 4): implicated via orthology, IEA based on HSPA4 (Hsa)
- ifng (interferon gamma): implicated via orthology, IEA based on Ifng (Rno)
- LOC105946710 (C-C motif chemokine 4 homolog): marker via orthology, IEA based on Ccl3 (Rno)
- mhc2-dab (major histocompatibility complex, class II, DA beta): implicated via orthology, IEA based on HLA-DRB1 (Hsa)
- soat1 (sterol O-acyltransferase 1): implicated via orthology, IEA based on SOAT1 (Hsa)
- vim (vimentin): marker via orthology, IEA based on Vim (Rno); IEA based on VIM (Hsa)

Identifier: DOID:12140
Synonyms: American trypanosomiasis; Chagas' disease with digestive system involvement; Chagas' disease with nervous system involvement; Chagas' disease with other organ involvement; South American trypanosomiasis
Parent terms: is a trypanosomiasis
